# cuticular plate

Organism: Macaca mulatta
Source: Gene Ontology annotations
Aspect: cellular component
Evidence codes: IBA biological aspect of ancestor; IEA electronic annotation

A dense network of actin filaments found beneath the apical cell surface of hair cells, and into which stereocilia are inserted.

Genes annotated directly (3):
- FCHSD1 (FCH and double SH3 domains 1): colocalizes with, IEA
- KNCN (kinocilin): is active in, IBA | located in, IEA
- SNX9 (sorting nexin 9): colocalizes with, IEA

Genes annotated directly: located in, IEA (5):
CIB2, SPTA1, SPTAN1, SPTBN1, TMC2

Identifier: GO:0032437
Parent terms: is a cellular anatomical structure; part of cortical actin cytoskeleton
